Gene set: EFM19
Species: Homo sapiens
Database: Harmonizome dataset CCLE Cell Line Gene CNV Profiles
Set type: cell line
Association: gene-cell line associations by copy number variation of gene across cell lines
Measurement: copy number variation by microarray

High copy number (726):
BRSK1, ZNF628, ITPRIP, ZNF784, RHOT1, ZNF580, ZNF581, SBK2, WBP1L, LOC643802, DYDC2, TRIM8, DYDC1, ZNF207, SH3PXD2A-AS1, SLK, FTO, SUFU, FIZ1, GARIN5B, RHBDL3, ZNF579, TMEM238, SSC5D, COL17A1,
CCDC106, SH3PXD2A, CFAP43, MIR4482, ISOC2, SFR1, ZNF865, ARL3, COX6B2, SBK3, RPS15, U2AF2, TMEM150B, MIR936, RPL28, MAT1A, MIR632, IL11, AKTIP, NAT14, UBE2S, NEURL1, GSTO2, GSTO1, C17orf75,
SHISA7, STN1, CFAP58, TMEM190, SFTPA2, ZNF524, LRMDA, MIR609, SFXN2, KMT5C, CHD9, DLG5-AS1, LINC00856, RPS24, ZNF503, ZNF503-AS2, PLAC9, TMEM254, ZNF503-AS1, MBL1P, VDAC2, COMTD1, TMEM254-AS1, SAMD8, SFTPD,
LINC00857, LOC100288974, ANXA11, LOC642361, KCNMA1, ZCCHC24, PPIF, ZMIZ1-AS1, ZMIZ1, EPN1, BEND3P3, SFTPA1, RBL2, DLG5, NBPF11, DUSP13B, DUSP29, KAT6B, ADK, POLR3A, ATAD5, AGAP5, SYNPO2L, MYOZ1, USP54,
POFUT4, SEC24C, GLUD1P3, ZSWIM8, NDST2, CHCHD1, BMS1P4, ZSWIM8-AS1, AP3M1, CAMK2G, PLAU, C10orf55, VCL, PML, CRLF3, EIF5AL1, RPGRIP1L, SEPTIN14P20, HELZ2, PPDPF, EEF1A2, FNDC11, PTK6, SRMS, CHRNA4,
KCNQ2, PCMTD2, NUTM2A-AS1, NTSR1, SOX18, C20orf204, RGS19, LKAAEAR1, NPBWR2, TCEA2, LINC00659, SAMD10, UCKL1-AS1, ZNF512B, PRPF6, LINC01056, LINC00029, OGFR, MRGBP, DPH3P1, COL9A3, TCFL5, MYT1, DIDO1, BHLHE23,
GID8, SLC17A9, MIR124-3, ARFGAP1, MIR4326, FLJ16779, YTHDF1, BIRC7, NKAIN4, MIR3196, COL20A1, ZGPAT, SUZ12, HAR1B, HAR1A, MIR941-4, MIR941-2, MIR941-1, MIR941-3, MIR1914, UCKL1, MIR647, DNAJC5, ABHD16B, TPD52L2,
GMEB2, LOC63930, UTP6, SLCO4A1-AS1, SLCO4A1, UNC5B-AS1, UNC5B, SH3GL1P1, MRC1, SLC2A4RG, LIME1, TMEM86B, PPP6R1, HSPBP1, TRIM37, PSMA7, SS18L1, LSM14B, MTG2, MIR133A2, MIR1-1HG, MIR1-1, CRMA, HRH3, ARFRP1,
TNFRSF6B, ARGFXP2, RTEL1-TNFRSF6B, RTEL1, STMN3, LRRC37B, COPRS, JMJD1C, GBE1, TNNT1, PTPRH, DNAAF3, TNNI3, SYT5, ZBTB46, MIR1257, ENDOV, MIR4730, NPTX1, SGSH, SLC26A11, KIF2B, CFAP70, DNAJC9-AS1, ANXA7,
MRPS16, DNAJC9, MSS51, NUDT13, ECD, FAM149B1, STOX1, PPP3CB, LOC100294362, RNF213, MIR4758, RBBP8NL, CABLES2, RPS21, OSBPL2, EIF4A3, GAA, PDE4DIP, TYSND1, AIFM2, SAR1A, OPRL1, H2BC3, H3C3, H1-1,
TRIM38, H4C1, H3C1, H4C2, H2AC6, H3C2, H2BC4, H4C3, H1-6, H1-2, H2AC4, HFE, NODAL, LRRC20, EIF4EBP2, DDX11L10, LINC01060, GATA5, CARD14, H1-3, H2AC8, H2BC8, H3C6, H2BC5, H1-4,
H2BC9, H3C7, H4C6, H4C7, H4C8, H2BC10, H3C8, ADRM1, LAMA5, MIR4739, H4C5, H2AC7, H2BC7, H3C4, H2BC6, H4C4, TAF4, SLC17A2, SLC17A1, SLC17A4, H2AC1, H2BC1, H2AC2P, NPFFR1, SLC17A3,
SCGN, PPA1, ENPP7, OIT3, PLA2G12B, MSMP, NPR2, CREB3, TPM2, TLN1, CA9, GBA2, RGP1, CBX8, CBX2, RUSC2, CIMIP2B, CBX4, CD72, MIR4667, TESK1, SPATA31F2P, EDN3, LOC100506384, ATP8B5P,
STOML2, ATOSB, FANCG, VCP, PIGO, MIR646HG, CDH26, SIT1, DNAJB5, PHF24, SPATA31G1, RMRP, CCDC107, ARHGEF39, MIR4533, CCDC40, LINC01088, CARMIL1, NUDT2, CMAHP, PHACTR3, ZNF831, PPP1R3D, FAM217B, SYCP2,
CDH4, UNC13B, FAM133CP, UGT2B28, LINC01553, CCDC6, UGT2A3, NELFCD, SLMO2-ATP5E, PRELID3B, TUBB1, ATP5F1E, CTSZ, MYORG, MIR3924, TFAM, CISD1, UBE2D1, IPMK, MTVR2, DGKE, MIR3614, MRLN, TRIM25, SLC16A9,
CDK1, TFAP2C, TMEM26, RTKN2, PHYHIPL, GALT, CCL21, SPATA31F1, IL11RA, CCL27, CCL19, GNRHR, UBA6-DT, STAP1, FAM13C, CENPC, FAM219A, ENHO, DNAI1, SPMIP6, CNTFR, TMPRSS11D, GNAS, COIL, PAQR3,
RHOBTB1, ARID5B, TBC1D16, C17orf67, ANXA3, DCTN3, ARID3C, RPP25L, CNTFR-AS1, SIGMAR1, EGR2, ADO, LINC01094, RAB22A, MRPS23, CABCOCO1, CUEDC1, APCDD1L, APCDD1L-DT, UBA6, STX16-NPEPL1, STX16, NPEPL1, TMPRSS11A, ANKFN1,
GNAS-AS1, MIR296, MIR298, TMPRSS11GP, TMPRSS11BNL, FTLP10, TMPRSS11B, UGT2B7, NOG, SLC35G3, ANK3, ZWINT, AKAP1, VEZF1, SRSF1, RAD51D, FNDC8, NLE1, RAD51L3-RFFL, RFFL, VAPB, RNF126P1, APTX, SCPEP1, BMP2K,
BICC1, EPHA5-AS1, SLFN12, SLFN13, SLFN5, ZNF830, CCT6B, MTRNR2L5, MPO, LPO, OR4D2, MSX2P1, MKS1, OR4D1, EPX, DYNLL2, MIR142, TSPOAP1, MIR4736, SUPT4H1, LIG3, UNC45B, RBM38, FRAS1, PMEPA1,
MIR4532, ZBP1, PCK1, CTCFL, TMEM215, CIMIP1, EPHA5, SOWAHB, CCNI, TMEM132E, SEPTIN11, SLFN11, PCTP, SLFN12L, SNORD7, SLFN14, PEX12, MIR4325, UGT2B11, SPO11, TSPOAP1-AS1, MTRNR2L3, BMP7, MRPL1, FAM209A,
GCNT7, FAM209B, RTF2, PPP4R1L, CSTF1, CASS4, AURKA, RAE1, TMEM132E-DT, MIMS2, RIGI, TZMP1, TOPORS, STBD1, SMG8, CXCL13, ACO1, MIR4450, SFMBT2, TMEM100, CCNG2, CA4, HSF5, RNF43, MTMR4,
SEPTIN4, CNOT6L, FAM135B, ITIH5, LINC01963, NDUFB6, MIR4729, PRR11, YPEL2, MIR301A, MIR454, GDPD1, SKA2, ITIH2, KIN, ATP5F1C, TAF3, GATA3-AS1, GATA3, MC3R, PRKCQ-AS1, TECRL, PRKCQ, ART3, NUP54,
SCARNA20, TBC1D3H, ZNF365, MARCHF4, TMEM169, XRCC5, PTRH2, SYT14P1, LOC550113, SCARB2, CBLN4, DHX40, FAM47E-STBD1, FAM47E, THSD4, SULT1E1, CSN1S1, CSN2, RCHY1, THAP6, HTN1, HTN3, STATH, CSN1S2AP, CXCL11,
CXCL10, MREG, PGBDF, MMP28, PECR, TAF1L, GAS2L2, RASL10B, MIR4737, RNFT1, WFDC21P, AP2B1, LOC653653, TBC1D3P1-DHX40P1, CHCT1, RUFY3, TEX14, RAD51C, USO1, G3BP2, SMR3B, IL15RA, SMARCAL1, FBH1, ANKRD16,
LOC399715, CCDC158, MIR3155B, MIR3155A, CLTC, RBM17, CCL23, IL2RA, GDI2, CDKL2, ODAPH, SHROOM3, SULT1B1, CXCL9, UGT2A1, UGT2A2, PPM1D, CSN1S2BP, PRR27, UGT2B4, FDCSP, ODAM, CSN3, TAF15, OPRPN,
RDM1, LYZL6, HEATR6, CCL5, AMTN, CABS1, UTP3, ENAM, JCHAIN, CCL18, CCL16, CCL14, IGFBP2, RPL37A, LINC00707, LOC441025, PARM1, CCL3, GRSF1, IGFBP5, CCL15, CCL15-CCL14, UCN3, TUBAL3, CALML5,
SDAD1, CALML3, NET1, PFKFB3, DCK, MUC7, REREP3, GC, HEATR9, LINC00607, ASB13, USP32, NAAA, APPBP2, AMBN, SMR3A, SMYD2, PPM1E, PPEF2, BTC, CXCL2, OR4N4, AKR1C8, RPS6KB1, COL22A1,
MOB1B, EPGN, TASOR2, DHRS11, MRM1, AKR1C4, ZNHIT3, TMPRSS11F, PIGW, TSTD3P, OR4N3P, OR4M2, ICAM2, CCL4, GPR63, NDUFAF4, KRT20, MIR4756, MCHR2-AS1, MYO19, AKR1C3, NPFFR2, ERN1, COX18, FHL5,
UFL1, COQ3, PF4V1, CXCL1, SUMO1P1, USP45, PNISR, ADGRL3, GHDC, KCNH4, HCRT, MIR4273, CCNC, AREG, FAXC, DOK5, KRT12, VMP1, LINC00960, MCHR2, FRG2C, MMS22L, KRTAP2-3, PRDM13, KLHL32,
LHX1

Low copy number (850):
NME5, BRD8, ARHGEF17, GPAT4, DEUP1, PUS10, ELF2, CLVS1, PTPRE, CAPSL, IL7R, SALL4, RANBP3L, MIR580, SKP2, LMBRD2, KCNB1, LOC286190, LACTB2, ZFP64, PTGIS, SHISA6, PMS2P3, SPDYE5, POM121C,
CCL26, HSPB1, RHBDD2, MIR4651, CCL24, SNORA14A, POR, TMEM120A, MDH2, HIP1, STYXL1, PRKDC, SRSF6, UGT3A2, NADK2, MALT1, MFHAS1, MTCL1, MIR548D2, PCDHA10, MIR548AA2, SLC1A3, UGT3A1, PRR5L, PRDM14,
PCDHA8, PCDHA9, PCDHA2, PCDHA3, PCDHA6, PCDHA7, PCDHA4, PCDHA5, PCDHA1, TGS1, TMEM68, VCPIP1, C8orf44, SNORD87, SNHG6, VXN, MYBL1, TCF24, COPS5, CSPP1, LOC286189, DIRAS2, COL13A1, FBXW7, SPEF2,
CRH, LINC00967, TRIM55, BHLHE22, LOC401463, MIR124-2, MIR124-2HG, RRS1, RRS1-DT, ADHFE1, SULF1, CHCHD7, SDR16C5, LINC00968, PLAG1, MAP2K4, SFN, NUDC, ATP9A, LINC02906, FLJ46284, WDR7, MIB2, FNDC10, PDPR,
MIR200B, MIR429, MIR200A, C1QTNF12, B3GALT6, CPTP, TAS1R3, DVL1, INTS11, PUSL1, MXRA8, SCNN1D, SSU72, ATAD3A, TMEM240, ACAP3, FGF12, LINC01289, PTTG3P, PPP1R42, SGK3, C8orf44-SGK3, SLCO5A1, LINC00251, THAP3,
PHF13, DNAJC11, IL1RAPL1, PLPPR1, ARMC1, CYP7B1, LINC01299, TNFRSF18, KLHL17, HES4, PLEKHN1, PERM1, ISG15, TTLL10, NOC2L, SAMD11, PENK, LOC286177, LINC00588, UBXN2B, CYP7A1, BPNT2, CD52, UBXN11, CRYBG2,
HMGN2, RPS6KA1, MIR1976, SDCBP, NSMAF, NR0B2, ZDHHC18, PIGV, GPN2, GPATCH3, CXADRP3, TRIQK, LINC01342, UBE2J2, LOC100507651, LOC148413, MRPL20, CCNL2, AURKAIP1, ANKRD65, VWA1, TMEM278, MTFR1, PDE7A, NKAIN3,
GGH, YTHDF3, TTPA, MCMDC2, ARFGEF1, NCOA2, NAPG, VAPA, ANKRD20A5P, CYP4F35P, TAS1R1, C8orf34, TOX, MIR548H4, DNAJC5B, LOC100130417, CA8, SDF4, TNFRSF4, HES5, PLCH2, ZNF683, DHDDS, LIN28A, POTEC,
TTC34, MMEL1, SBF1P1, MIR4470, ASPH, USP14, THOC1, ATAD3C, ATAD3B, CEP76, CIDEA, AFG3L2, TUBB6, PTPN2, PSMG2, MIR4526, CHMP1B, LOC100130298, TWSG1, RALBP1, NDUFV2, RAB2A, NDC80, LINC00470, ADCYAP1,
TYMS, CLUL1, TYMSOS, CETN1, TXNDC2, PPP4R1, CALML6, TMEM52, GNB1, VAMP3, MIR4689, SKI, FAAP20, RAB12, GABRD, FAM41C, MIR4251, PRDM16-DT, ACTRT2, ARID1A, PRXL2B, SPIRE1, NADK, MIR4417, ANKRD20A4P,
LYN, PRELID3A, MIR5190, SEH1L, LDLRAD4-AS1, SMCHD1, CBX3P2, MPPE1, YES1, LOC100505718, METTL4, MC2R, ZNF519, FAM74A3, SPATA31A3, MC5R, CEP192, ZNF658, UTS2, NOL9, PLEKHG5, TNFRSF25, HES2, ESPN, MIR4252,
RPL22, RNF207, HES3, GPR153, ICMT, TBL1X, RER1, PEX10, PANK4, APCDD1, LOC115110, MIR551A, LOC284661, LOC642236, COL26A1, MIR744, MGC12916, CDRT15, CHRNA6, THAP1, MIR4469, DKK4, VDAC3, GNAL, PREX2,
MIMS1, TEK, ANKRD12, LOC727896, LPIN2, CHD7, POLB, TNFRSF9, PARK7, PER3, LOC100129534, KCNAB2, CHD5, KAT6A, ZBTB48, DNAH9, ZNF18, LOC100132352, MYOM1, PIEZO2, TNFRSF14, CDRT15P1, COX10, SMIM1, TPRG1L,
WRAP73, GFOD3P, LINC01134, LINC01346, LRRC47, DFFB, C1orf174, AP3M2, LINC00115, SMIM19, RNF170, RNMT, ERRFI1, RAB31, ACOT7, KLHL21, RNF223, AGRN, COX10-DT, MIR4731, CCDC27, ARHGEF16, HOOK3, CHRNB3, SLC35E2B,
MMP23B, IKBKB, MIR486-1, NKX6-3, ELAC2, EMILIN2, PLPP5, PLAT, STAR, LSM1, BAG4, LINC01128, DDHD2, FAM110B, LETM2, MAPK10, MEGF6, EIF4EBP1, ASH2L, HS3ST3B1, MEIS3P1, ADRB3, SLC20A2, MORN1, CDRT7,
ZSWIM7, ADORA2B, NCOR1, XKR4, GOT1L1, ZNF703, LOC728024, LOC100130964, CDRT4, LOC440896, PLPBP, C1orf159, ERLIN2, TBC1D26, CDRT15P2, MMP23A, PMP22, HTRA4, TM2D2, CEP104, ADAM32, NSD3, TTC19, SRRM3, FAM74A1,
ENOSF1, LINC00670, CPA6, NPHP4, BRF2, RAB11FIP1, CFAP74, TVP23C, ADGRA2, POTEA, TEKT3, PLEKHA2, FNTA, HGSNAT, TACC1, POMK, LINC03042, MYOCD, GINS4, KCNU1, ZNG1F, FOXD4L6, HOXB7, TP73, IDO1,
PGM5P2, ADAM18, GOLGA7, LOC646719, HOXB-AS3, HOXB6, HOXB8, TCIM, FBXW10B, ADAM2, HOXB1, HOXB2, MIR10A, HOXB3, HOXB5, HOXB4, C18orf61, SFRP1, HOXB13, MIR3185, PRAC1, PRAC2, MIR196A1, HOXB9, CPLANE1,
MIR1203, SNX11, NFE2L1, CBX1, LOC642929, PCCB, AQP7P3, TRIM74, TRIM73, STAG3L1, CASTOR2, NCF1C, HS3ST3A1, PEMT, CALCOCO2, GIP, ATP5MC1, SNF8, UBE2Z, COPZ2, MIR152, CDK5RAP3, TVP23C-CDRT4, NSUN5P1, REXO6P,
ADAM9, RNF122, GTF2IRD2B, RCC1L, DUSP26, MAK16, TTI2, NIPBL, TTLL6, IGF2BP1, LDLRAD4, PRR15L, PNPO, SP2, GNGT2, ABI3, KPNB1, TBKBP1, TBX21, CDK11B, CDK11A, UNC5D, PRLR, ARHGAP44, MRPL45P2,
SP6, LRRC46, SCRN2, MRPL10, MIR636, SRSF2, JMJD6, METTL23, ST6GALNAC1, ST6GALNAC2, NPEPPS, PPP2CB, UBXN8, NRG1-IT3, GSR, RBPMS-AS1, SLC35E2A, SLC25A19, OR2T27, LRP5, MIR3148, SARAF, MBOAT4, LINC00589, MRPS7,
GGA3, MIF4GD, LOC100287042, TEX15, B4GALNT2, PRPSAP1, RHBDF2, UBALD2, SNORD1A, SNHG16, SNORD1C, SNORD1B, FAM86B2, SPHK1, AANAT, RBPMS, TSEN54, CASKIN2, TMEM94, MIR3678, LLGL2, FGL1, NRG3, MIR3186, FBF1,
LEPROTL1, PURG, DUSP4, SMIM18, LINC02209, DCTN6, FOXJ1, EXTL3, INTS9, MIR4288, NUP85, SUMO2, MYL4, CNOT7, ZDHHC2, ORM2, WNT3, FGF20, MXRA7, PRCD, CYGB, OSBPL7, TRIM47, UBE2O, MIR4287,
ZNF286A, ESCO2, MIR4740, PRKCZ, NAT2, TRIM65, MRPL38, PBK, FLJ45079, ZACN, GALR2, EVPL, CDK3, POFUT3, EXOC7, MIR383, FAAP100, FAM86B1, ABCA9, ABCA8, MIR4524A, MIR4524B, FGFR1, ABCA10, MIR3622A,
MIR3622B, RNF157-AS1, RNF157, CLU, ARMC7, NT5C, PNOC, WNT9B, FZD3, VPS37A, CDR2L, HID1, OTOP2, USH1G, FDXR, KCTD2, GRIN2C, EFCAB13, ADAMDEC1, TMEM105, LINC00482, UNC13D, ELP3, BAHCC1, MIR3615,
NAT9, NHERF1, CD300LF, ITGB3, C8orf48, MIR5089, RPRML, GRB2, NAT1, GOSR2, MIR3926-2, MIR3926-1, ATP6V1B2, TEN1-CDK3, TEN1, LZTS1, ACOX1, PCM1, FSCN2, ACTG1, ABCA6, SMIM5, RECQL5, RBBP7, TXLNG,
INTS10, CA5B, INE2, LPL, ZRSR2, WRN, CHRNA2, FBXO16, TRIM35, JPT1, ZNF395, SLC16A5, ANK1, SNHG20, ATP5PD, MRPL58, OTOP3, FADS6, SLC38A12, KIF13B, QRICH2, LZTS1-AS1, MFSD11, LONRF1, NEFL,
CCDC25, NKX3-1, STC1, KCNH6, ACE, SCARNA16, NEFM, ADAM7, FTSJ3, PSMC5, TCAM1P, SMARCD2, GH1, CHMP6, PNMA2, WBP2, BAIAP2-DT, ERLN, RAB37, PDGFRL, ASAH1, HOXD1, HAGLR, MIR10B, HOXD4,
HOXD3, SRP68, LOC100507351, SLC18A1, LOC100128993, CDC27, SH2D4A, GTF2E2, MIR548AX, S100G, NKX2-6, AP1S2, CA5BP1, BMX, GEMIN8, MOSPD2, FANCB, LINC01203, LOC286114, EPHX2, DCAF7, TACO1, STRADA, LIMD2, MAP3K3,
LOC729683, HMBOX1, CSHL1, SCN4A, CD79B, C9orf72, IFNK, SAP30BP, LINC01116, MIR1246, GS1-600G8.3, FAM9C, ATXN3L, MIR1258, MTX2, HOXD11, HOXD-AS2, HOXD10, HOXD9, HOXD12, HOXD8, CCDC137, PDE6G, OXLD1, TSPAN10,
NPLOC4, SYAP1, GRPR, CLTRN, ACE2, SCARA3, PTK2B, USP17L3, EGFL6, TRAPPC2, RAB9A, TEPSIN, NDUFAF8, HNRNPA3, GPRC5C, CD300A, MIR3065, MIR657, MIR1250, MIR338, CCDC47, FKBP7, EQTN, NUGGC, KANSL1-AS1,
CWC22, CACNG5, TMSB4X, ENTPD4, PSMD12, TLR7, EVX2, HOXD13, LOC100507156, APOH, ARL16, GNRH1, LRRC19, ADRA1A, MYO15B, REPS2, PRKAR1A, XPO7, NPM2, GLRA2, FGF17, VEGFD, ASB11, DOK2, PIGA,
OFD1, TCEANC, CACNG1, SFTPC, REEP4, LGI3, PHYHIP, MOB3B, POLR3D, MIR320A, CD300LB, CEP131, PIWIL2, MIR3128, NFE2L2, LRRC37A3, USP17L8, PVALEF, IFT70A, GNA13, AMZ2P1, IFT70B, PJVK, SNORA38B, NOL11,
PDK1, DDX42, TTN-AS1, C17orf58, RBM45, SP9, SCRN3, LINC01305, CIRSR, R3HCC1, TNFRSF10A, TNFRSF10A-DT, PPP2R2A, SNORD92, SNORD53, UBE2E3, NUP35, MIR634, MSR1, HCCS, LOC286059, KCTD9, GPR142, BTBD17, LNPK
